Gene set: hemolytic anemia
Species: Homo sapiens
Database: Harmonizome dataset GWASdb SNP-Phenotype Associations
Description: A type of anemia caused by premature destruction of red blood cells (hemolysis). (Human Phenotype Ontology, HP_0001878)
Link: http://jjwanglab.org/gwasdb/gwasdb2/gwasdb2/go_trait/HP:0001878
Set type: phenotype
Association: gene-phenotype associations by manual GWAS curation
Measurement: genetic association by data aggregation from genome-wide association and other genetic association studies

Genes (44):
HBB, OR51F1, OR51B5, ABO, ATP2B4, CDH13, POMGNT2, ZNF804A, DDC, NR1I2, OR51E2, MAST2, DIS3L2, SLC24A3, PLXNA4, MTHFD1L, CNNM1, PLEKHA6, PRKN, FAM53B, CIAPIN1, MAML2, STON2, WWOX, MEIS1,
MTMR10, HNMT, POLR2C, TSHZ2, STAC, HNRNPUL1, OR13D1, CHST11, GABRG3, LRRTM4, LOC648987, RYR2, ZNF329, HIVEP3, OPCML, LOC400927, LINC01587, DCLK1, DEPTOR
